Gene list: PMC3832913 F3
Species: Homo sapiens
Database: Enrichr library PFOCR Pathways 2023
Study: PMC3832913
Set type: genes read from a pathway figure of a published paper
Resource: https://pfocr.wikipathways.org/

Genes (9):
CFI, THBD, CD59, C6, C3, CD59B, CS, C9, CFH
